# embryo implantation (GO:0007566)

Organism: Rattus norvegicus
Source: miEAA, GO Annotations indirect mature

microRNAs (9):
- rno-miR-1-3p
- rno-miR-125a-5p
- rno-miR-132-3p
- rno-miR-27a-3p
- rno-miR-27b-3p
- rno-miR-290
- rno-miR-29b-3p
- rno-miR-338-3p
- rno-miR-664-3p
